GO term: mitochondrial citrate transmembrane transport
Species: Saccharomyces cerevisiae S288C
Database: Gene Ontology annotations
Description: The directed movement of citrate, 2-hydroxy-1,2,3-propanetricarboxylate, into or out of a mitochondrial matrix.
Identifier: GO:0006843
Parent terms: is a citrate transport; is a mitochondrial tricarboxylic acid transmembrane transport
Aspect: biological process
Evidence codes: IBA biological aspect of ancestor; IDA direct assay

Genes annotated directly (3):
- CTP1 (Ctp1p): involved in, IDA PMID:7876161; IBA
- MRX20 (Mrx20p): involved in, IBA
- YHM2 (Yhm2p): involved in, IDA PMID:20371607; IBA
